positive regulation of adherens junction organization
Homo sapiens, miEAA, miRPathDB GO Biological process mature

microRNAs (10):
hsa-miR-101-5p, hsa-miR-145-5p, hsa-miR-146a-5p, hsa-miR-27a-5p, hsa-miR-148a-3p, hsa-miR-3074-5p, hsa-miR-29a-3p, hsa-miR-7152-5p, hsa-miR-206, hsa-miR-126-3p
